Set: CHLORTHALIDONE
Species: Homo sapiens
Database: Harmonizome dataset DGIdb Drug Targets 2026
Description: An isoindole that has formula C14H11ClN2O4S. (Chemical Entities of Biological Interest Ontology, CHEBI_3654)
Link: https://dgidb.org/results?searchType=drug&searchTerms=CHLORTHALIDONE
Set type: drug
Association: protein-drug associations by data aggregation and curation
Measurement: association by data aggregation

Genes (10):
NPPA, SLC12A1, CA14, NAPEPLD, MMP3, AGT, CA4, CA7, SLC12A3, CA1
